otospondylomegaepiphyseal dysplasia, autosomal dominant
Rattus norvegicus, Rat Genome Database disease ontology annotations

An osteochondrodysplasia that is characterized by by autosomal dominant inheritance of mutations in the COL11A2 gene.

Identifier: DOID:0080677
Synonyms: heterozygous OSMED; heterozygous otospondylomegaepiphyseal dysplasia; OSMEDA; Pierre Robin syndrome with fetal chondrodysplasia; Stickler syndrome nonocular type; Stickler syndrome, type 3
Parent terms: is a autosomal dominant disease; is a Stickler syndrome; is a Weissenbacher-Zweymuller syndrome
Evidence codes: ISO sequence orthology

Genes annotated directly (2):
- Col11a2 (collagen type XI alpha 2 chain): ISO from CTD; ISO from OMIM; ISO from ClinVar PMID:10677296; 1 more
- Col2a1 (collagen type II alpha 1 chain): ISO from ClinVar PMID:25741868
